Gene list: gdm
Species: Homo sapiens
Database: Harmonizome dataset GeneRIF Biological Term Annotations
Set type: biological term
Association: gene-biological term associations from literature-supported statements describing functions of genes
Measurement: association by literature curation

Genes (36):
ADIPOQ, BMAL1, CDKAL1, CDKN2A, CDKN2B, CRP, CRY2, FABP4, FGF21, FOXO1, FSTL3, GAL, GCK, GHRL, HBA1, HNF1A, HTR2B, IGF1, IGF2, IGF2BP2, IL6, INS, INSR, KCNJ11, KCNQ1,
MTNR1B, PAPPA, PER3, PLTP, PPARD, PPARG, RBP4, SHBG, SRR, TNF, TNFRSF11B
